# PMC9528698-NIHMS1835045-supplement-Supp Table 18.Xlsx-Control TTN-Gene TTN

Organism: Homo sapiens
Source: Enrichr library Rummagene kinases
Set type: gene sets mined from supplementary tables of open-access papers
Resource: https://rummagene.com/

Genes (409):
A4GALT, ABCB11, ABCC3, ABCF1, ACAT2, ACE2, ACTG1, ACTN1, ACVRL1, ADA, ADAMTS1, ADAMTS19, ADAMTS4, ADAMTSL2, ADCY10, ADCY3, ADM, AIFM2, AKR1A1, AKR1C1, AKR1C2, AKR1C3, AKR1C4, ALDH1A3, AMPD2,
ANGPTL1, ANGPTL2, ANKRD33B, APLNR, APOL1, APOL2, APOL3, APOL4, APOL6, ARHGAP15, ARHGAP6, ARHGEF3, ARID3A, ASAP3, ASS1, ATP1B3, BAHCC1, BANK1, BCL3, BHLHE40, BIN1, BIN3, BLVRB, BMF, BMPER,
BMX, BZW2, C1GALT1, C1QTNF1, C1R, C3, C7, CATSPERB, CCBE1, CCDC69, CCDC97, CCL11, CCL13, CCL2, CCL8, CCN1, CD248, CD82, CDC42EP1, CDC42EP4, CDC7, CDH18, CDK2, CDON, CENPO,
CERS3, CFD, CHL1, CHRDL2, CHST11, CHSY1, CMTM7, CNTN5, CNTNAP2, COL6A2, CPXM1, CSF1, CSF1R, CSRP1, CTSC, CUEDC1, CWC25, CXCL1, CXCL12, CXCL2, CXCL3, CYGB, DAB2, DBN1, DCLK1,
DDIT3, DDX18, DDX39A, DEGS1, DGKI, DISC1, DNAH14, DNAJA1, DNMT1, DNPEP, DOCK2, DOCK8, DRC11, DUSP4, EDNRB, EFEMP1, EHBP1, ELANE, EPHA5, EPHA6, EPHB2, EPHX1, EPS8L2, EYA1, FABP4,
FADS1, FADS2, FAIM2, FAM184A, FAM227B, FAM50A, FBLIM1, FBLN1, FBLN2, FBXO2, FGF10, FGF18, FGF7, FGFR1, FGFR4, FLOT1, FMNL1, FST, G0S2, G6PD, GADD45B, GFUS, GLIS2, GNAO1, GPATCH4,
GPC3, GPD2, GPR156, GPRC5A, GRID2, GSS, GTF2IRD1, HAS1, HAS2, HDAC1, HES1, HGF, HIC1, HILPDA, HK2, ICAM1, ID2, IFRD2, IGDCC4, IGFBP4, IL18R1, IL6, INSRR, INSYN2B, IRAK2,
IRF1, ITPRID1, JUNB, KANK2, KAZN, KCND3, KCNE4, KCNJ8, KCNQ1, KIAA1671, KLF10, KLHL15, KLHL25, KPNA2, L3HYPDH, LAMA4, LARP6, LDHA, LDLR, LIF, LIPG, LITAF, LMNA, LRCH4, LRRC23,
LRTM1, LSAMP, LSM2, LSP1, LTBR, LYSMD2, MAOA, MARCHF3, MARCKSL1, MCFD2, MCRS1, ME1, MEDAG, MFAP2, MGST1, MIDN, MKNK2, MLXIPL, MPDU1, MPZL1, MRGPRF, MT1X, MT2A, MTHFR, MTSS2,
MYL6, NABP1, NAMPT, NAV3, NECAB3, NECTIN2, NEK6, NEURL1, NEURL2, NFATC4, NFKB2, NGF, NGFR, NKIRAS2, NMT1, NOCT, NOVA1, NPPC, NQO1, NR2F1, NR4A1, NR4A2, NR4A3, NRP1, NTRK2,
NUBP1, OSMR, PAK1IP1, PALMD, PAM16, PAMR1, PCOLCE, PDE10A, PDE1C, PDGFRB, PECAM1, PGD, PGF, PHF1, PHGDH, PIM1, PIR, PKDCC, PLA2G2A, PLAC9, PLAU, PLAUR, PLCXD3, PLEKHG6, PLK2,
PLK3, PLXND1, PNO1, PNRC1, POLR2E, POR, PPARG, PPL, PPM1G, PRICKLE1, PTCHD1, PTGES, PTGFR, PTGIR, PTGIS, PTGS2, PTMA, PTPRD, RAB13, RAB26, RARA, RARRES1, RASD1, RASSF5, RASSF9,
RBP1, RELB, RELL1, RET, RGR, RHBDD3, RIPOR3, RNF112, RNF122, RNF212B, RNF24, ROBO3, RPLP0, RPLP0P6, RPS6KL1, RSPO3, S1PR3, SAMD11, SCARA5, SCD, SELENBP1, SEPTIN9, SERTAD4, SFRP1, SH2D2A,
SH3BP2, SHISA5, SIRPA, SLC14A2, SLC19A3, SLC1A2, SLC25A25, SLC2A14, SLC2A3, SLC2A6, SLC4A3, SLC51A, SLC7A1, SLC7A6OS, SLCO2B1, SLFN5, SLIT3, SMAD3, SMC1B, SNAP25, SOCS3, SPACA6, SPRTN, SQSTM1, SRA1,
SRC, SREBF1, ST3GAL4, ST3GAL5, ST6GAL2, STARD8, STAT3, STEAP1, STEAP1B, STEAP4, STK10, STK40, STUM, SYN3, SYNE3, SYNPO, TANGO2, TBX18, TBX20, TCEAL9, TFRC, THBS2, TIGAR, TIMP3, TLE2,
TLE3, TLL1, TMEM100, TMEM150C, TMEM176B, TMEM196, TMEM214, TMEM45A, TNFAIP2, TNFAIP6, TNFRSF19, TNFRSF1A, TNFSF14, TOB2, TP53I11, TPM4, TPST1, TRIM13, TRIM47, TRIP10, TRPM3, TYMP, UBXN1, VASN, VCP,
VEGFD, VMP1, ZBTB7C, ZC3H12A, ZFAND2B, ZFP36, ZFTA, ZNF385A, ZNF880

Study: PMC9528698
